Organism: Homo sapiens
Source: Harmonizome dataset PFOCR Pathway Figure Associations 2024
Set type: pathway
Association: protein-pathway associations extracted from figures in published literature
Measurement: association by literature curation

Genes (12):
- CD44 (CD44 molecule (IN blood group))
- HABP2 (hyaluronan binding protein 2)
- IK (IK cytokine)
- ILK (integrin linked kinase)
- ISG15 (ISG15 ubiquitin like modifier)
- KRT8 (keratin 8)
- MED27 (mediator complex subunit 27)
- MMP14 (matrix metallopeptidase 14)
- PFKFB3 (6-phosphofructo-2-kinase/fructose-2,6-biphosphatase 3)
- PTGIS (prostaglandin I2 synthase)
- SMAD3 (SMAD family member 3)
- VIM (vimentin)

Gene list: PMC3223826__F5
JAK2/STAT3 signaling pathway is required for growth of CD44+CD24- stem cell-like breast cancer cells in human tumors (Pathway Figure Optical Character Recognition, )
Study: PMC3223826
Link: https://pfocr.wikipathways.org/figures/PMC3223826__F5.html
